# L-asparagine:sodium symporter activity

Organism: Sus scrofa
Source: Gene Ontology annotations
Aspect: molecular function
Evidence codes: IEA electronic annotation

Enables the transfer of a solute or solutes from one side of a membrane to the other according to the reaction: L-asparagine(out) + Na+(out) = L-asparagine(in) + Na+(in).

Genes annotated directly (1):
- SLC38A7 (solute carrier family 38 member 7): enables, IEA

Identifier: GO:0140901
Synonyms: asparagine:sodium symporter activity; sodium:asparagine symporter activity; sodium:L-asparagine symporter activity
Parent terms: is a neutral L-amino acid:sodium symporter activity; is a L-asparagine transmembrane transporter activity; is a alanine:sodium symporter activity
